Compounds and their targets, Probes & Drugs
Organism: Homo sapiens
Each line gives the genes, then the name.

PYGM (biochemical pActivity 4.36); GCK (biochemical pActivity 6.94) -> PD004641
PYGM (biochemical pActivity 4.41) -> PD060046
PYGM (biochemical pActivity 4.47); PTPN1 (biochemical pActivity 5.31); BCHE (biochemical pActivity 4.62) -> AUGUSTIC ACID
PYGM (biochemical pActivity 4.51); PTPN1 (biochemical pActivity 5.12) -> MASLINIC ACID
PYGM (biochemical pActivity 4.54) -> Beta-D-Glucopyranose Spirohydantoin
PYGM (biochemical pActivity 4.68); PTPN1 (biochemical pActivity 5.3); PTPN2 (biochemical pActivity 5.29) -> PD200026
PYGM (biochemical pActivity 4.7); PTPN1 (biochemical pActivity 5.67) -> COROSOLIC ACID
PYGM (biochemical pActivity 4.71) -> PD004697
PYGM (biochemical pActivity 4.72) -> PD125278
PYGM (biochemical pActivity 4.74) -> OLEANONIC ACID
PYGM (biochemical pActivity 4.77) -> ASIATIC ACID
PYGM (biochemical pActivity 4.8) -> Anemosapogenin
PYGM (biochemical pActivity 4.8); CES2 (biochemical pActivity 5.72) -> Anemosapogenin
PYGM (biochemical pActivity 4.82) -> Ethyl 2beta-hydroxyolean-12-en-28-oate
PYGM (biochemical pActivity 4.83) -> PD180650
PYGM (biochemical pActivity 4.85); PTPN2 (biochemical pActivity 5.37); PTPN1 (biochemical pActivity 5.7) -> oleanolic acid
PYGM (biochemical pActivity 4.86) -> PD187331
PYGM (biochemical pActivity 4.88); PTPN1 (biochemical pActivity 5.88) -> URSOLIC ACID
PYGM (biochemical pActivity 4.93) -> PD180276
PYGM (biochemical pActivity 5.05) -> PD180506
PYGM (biochemical pActivity 5.11) -> PD179560
PYGM (biochemical pActivity 5.12); PYGL (biochemical pActivity 4.74); PYGB (biochemical pActivity 5.22) -> PD059744
PYGM (biochemical pActivity 5.2) -> BREDEMOLIC ACID
PYGM (biochemical pActivity 5.21) -> PD179562
PYGM (biochemical pActivity 5.26) -> PD180507
PYGM (biochemical pActivity 5.29) -> THIOHYDANTOIN
PYGM (biochemical pActivity 5.51) -> Beta-D-Glucopyranose Spirohydantoin
PYGM (biochemical pActivity 5.92) -> PD180278
PYGM (biochemical pActivity 5.96) -> PD180378
PYGM (biochemical pActivity 6.08); PYGL (biochemical pActivity 6.07) -> PD004992
PYGM (biochemical pActivity 6.34); PYGL (biochemical pActivity 5.6) -> PD004507
PYGM (covalent) -> PD194133
PYGM (inhibitor) -> Heptulose-2-Phosphate
PYGM (inhibitor) -> Alpha-D-Glucose-1-Phosphate
PYGM (inhibitor) -> PD007828
PYGM (inhibitor) -> Monofluorophosphate ion
PYGM (inhibitor) -> N-Acetyl-N'-Beta-D-Glucopyranosyl Urea
PYGM (inhibitor) -> PD060017
PYGM (inhibitor) -> PD060019
PYGM (inhibitor) -> Nojirimycine Tetrazole
